Organism: Homo sapiens
Source: Human Phenotype Ontology gene annotations

Genes with this phenotype in their diseases (11):
- AGPAT2 (1-acylglycerol-3-phosphate O-acyltransferase 2): congenital generalized lipodystrophy type 1 (OMIM:608594, 18/18)
- AKT2 (AKT serine/threonine kinase 2): AKT2-related familial partial lipodystrophy (ORPHA:79085, very frequent)
- BANF1 (barrier to autointegration nuclear assembly factor 1): Nestor-Guillermo progeria syndrome (OMIM:614008, 1/2)
- BSCL2 (BSCL2 lipid droplet biogenesis associated, seipin): congenital generalized lipodystrophy type 2 (OMIM:269700)
- CIDEC (cell death inducing DFFA like effector c): CIDEC-related familial partial lipodystrophy (ORPHA:435651, very frequent); CIDEC-related familial partial lipodystrophy (OMIM:615238, 1/1)
- KCNJ6 (potassium inwardly rectifying channel subfamily J member 6): Keppen-Lubinsky syndrome (OMIM:614098, 1/1)
- LEP (leptin): obesity due to congenital leptin deficiency (OMIM:614962, 2/2); Obesity due to congenital leptin deficiency (ORPHA:66628, obligate)
- LEPR (leptin receptor): Obesity due to leptin receptor gene deficiency (ORPHA:179494, obligate)
- LIPE (lipase E, hormone sensitive type): LIPE-related familial partial lipodystrophy (ORPHA:435660, very frequent)
- LMNA (lamin A/C): Autosomal semi-dominant severe lipodystrophic laminopathy (ORPHA:280365, frequent); Hutchinson-Gilford progeria syndrome (ORPHA:740, frequent)
- ZMPSTE24 (zinc metallopeptidase STE24): Hutchinson-Gilford progeria syndrome (ORPHA:740, frequent)

Phenotype: Decreased serum leptin
A decreased concentration of leptin in the blood.
Identifier: HP:0003292
Synonyms: Reduced circulating leptin level
Parent terms: is a Abnormal circulating leptin concentration
